Set: Intracranial Hemorrhages
Species: Homo sapiens
Database: Harmonizome dataset HuGE Navigator Gene-Phenotype Associations
Set type: phenotype
Association: gene-phenotype associations by automated GWAS curation
Measurement: genetic association by text-mining

Genes (174):
PIGG, UCP3, PLA2G7, TOLLIP, NCEH1, ZNF79, ZSWIM2, COX5B, SDK1, LRP5, CARD14, DNAJC6, ITM2C, PXDN, CCDC86, SPTBN5, AKAP12, PKD1, NUP210, OSGIN1, MEGF11, GPR135, A2M, DOCK1, ATL1,
TGFBR2, EIF2AK1, CELSR1, UBE2R2, CPLX2, F10, SLC7A8, USP20, TP73, BDNF, CDKN2B-AS1, SBF1, MMP9, BIN1, CLEC16A, OGDHL, TBL3, TAF4, LTBP2, COL6A3, PITRM1, RUVBL2, CCL11, ADAMTSL5, GPR160,
RAB6C, CXCL12, IL17A, PYGB, DBH, SORCS2, SEPTIN9, ZNF607, PTPRN2, GAS7, VIPR2, PCSK2, TRDMT1, TAFA4, IL10, PDE4D, SUN1, CDYL2, IRF5, ACYP2, ACSS1, SEMA3F, MCCC2, ALDH1L1, LZTR1,
ZNF618, ESR1, F5, DIDO1, COL4A1, SLIT2, ABCC1, MMP3, TBCD, TMEM39A, PML, NVL, ABO, ACOT7, NADSYN1, LRPAP1, VOPP1, RABGAP1L, TSPAN9, CUL9, MTHFR, DIP2C, POLR1D, ITPK1, ALOX5,
EPHB4, PPP1R12B, APOE, RGS12, FUT7, ACE, ARVCF, PSMA4, MCC, PRKCQ, PSMB4, CST2, F13A1, WNK2, CTBP1, COL13A1, MYO7B, IL6, COL23A1, MON1B, TGFB1, EMC8, ROR2, UHRF1, UGGT2,
LARGE2, F2, TNF, IL1B, PECAM1, CDH15, COLEC11, TCF25, AP3D1, PIGQ, LLGL2, MAPKAP1, USP37, ITGA2B, IL4, PANX2, PACS2, JPH3, IL21R, FAM13A, ZC3H3, CCT2, SPTBN4, ITGB3, TRAPPC9,
IVD, LAMA3, WNT3, WDR37, NDST1, PLA2G3, ZFP30, PNLDC1, ANGPTL4, SS18L1, ATP10A, TFF1, FOXF1, NCOR2, F12, MYH9, CHUK, CDH4, PRKG1, SIX5, CAMTA1, MARCHF10, ERGIC1, MEF2D
